# pigment cell differentiation

Organism: Sus scrofa
Source: Gene Ontology annotations
Aspect: biological process
Evidence codes: IEA electronic annotation

The process in which a relatively unspecialized cell acquires the specialized features of a pigmented cell, such as a melanocyte.

Genes annotated directly (1):
- CD63 (CD63 molecule): involved in, IEA

Further genes annotated to more specific terms (17):
OCA2 OR51E2 BLOC1S3 CITED1 KIT ENPP1 MEF2C LRMDA ANKRD27 AP3D1 TYRP1 RAB32 RAB38 ADAMTS20 BLOC1S5 SOX10 AP1G1

Identifier: GO:0050931
Synonyms: chromatophore differentiation; pigmented cell differentiation
Parent terms: is a cell differentiation; part of developmental pigmentation
Child terms with annotated genes: melanocyte differentiation (9); pigment granule maturation (8); pigment cell development (1)
